GO term: secondary metabolic process
Species: Macaca mulatta
Database: Gene Ontology annotations
Description: The chemical reactions and pathways resulting in many of the chemical changes of compounds that are not necessarily required for growth and maintenance of cells, and are often unique to a taxon. In multicellular organisms secondary metabolism is generally carried out in specific cell types, and may be useful for the organism as a whole. In unicellular organisms, secondary metabolism is often used for the production of antibiotics or for the utilization and acquisition of unusual nutrients.
Identifier: GO:0019748
Synonyms: secondary metabolism; secondary metabolite metabolic process; secondary metabolite metabolism
Parent terms: is a metabolic process
Child terms with annotated genes: melanin metabolic process (9); siderophore metabolic process (1); toxin metabolic process (13); phenylpropanoid metabolic process (4); polyketide metabolic process (8); secondary metabolite biosynthetic process (11)
Aspect: biological process
Evidence codes: IBA biological aspect of ancestor; IEA electronic annotation

Genes annotated directly (3):
- ACMSD (aminocarboxymuconate semialdehyde decarboxylase): involved in, IBA
- AKR7A2 (aldo-keto reductase family 7 member A2): involved in, IEA
- LOC715623 (aldo-keto reductase family 7 member A3): involved in, IEA

Further genes annotated to more specific terms (32):
A0A1I7Q488 A0A5F7ZH34 AKR1A1 AKR1B1 AKR1C2 ARL1 AS3MT ASIP BDH2 CBR4 CYP1A1 CYP1A2 CYP1B1 CYP1D1 CYP2A23 CYP2A24 CYP2A29 CYP2W1 CYP3A43 DCT FMO1 FMO2 HEMK2 LOC106996453 LOC711440
MC1R OCA2 SLC45A2 SULT1C4 TRPC1 TYR TYRP1
